Organism: Danio rerio
Source: Alliance of Genome Resources curated wild-type expression
Aspect: zebrafish anatomy

Genes expressed here (3):
- fgf8a (fibroblast growth factor 8a): (Adult, RNA in situ) PMID:21270795
- pax2a (paired box 2a): (Adult, RNA in situ) PMID:21270795
- wt1a (WT1 transcription factor a): (Adult, RNA in situ) PMID:21270795

Structure: renal vesicle
Hollow cluster of epithelial cells derived from the nephron progenitor.
Identifier: ZFA:0005586
Synonyms: stage I nephron
Parent terms: is a anatomical entity; is a portion of tissue; is a developing mesonephric nephron
